Organism: Danio rerio
Source: Alliance of Genome Resources disease annotations
Evidence codes: IEA electronic annotation

Associated genes (4):
- sec23ip (SEC23 interacting protein): implicated via orthology, IEA based on DDL1 (Sce)
- ddhd1a (DDHD domain containing 1a): implicated via orthology, IEA based on DDHD1 (Hsa), DDL1 (Sce)
- ddhd1b (DDHD domain containing 1b): implicated via orthology, IEA based on DDHD1 (Hsa)
- ddhd2 (DDHD domain containing 2): implicated via orthology, IEA based on DDL1 (Sce)

Disease: hereditary spastic paraplegia 28
A hereditary spastic paraplegia that has material basis in mutation in the DDHD1 gene on chromosome 14q22.
Identifier: DOID:0110779
Synonyms: autosomal recessive spastic paraplegia 28; autosomal recessive spastic paraplegia type 28; SPG28
Parent terms: is a autosomal recessive disease; is a hereditary spastic paraplegia
